Organism: Mus musculus
Source: Mouse Genome Informatics, Mammalian Phenotype annotations of single-gene genotypes

Genes whose perturbation gives this phenotype (36):
- Phox2b (paired-like homeobox 2b): Phox2b<tm1.1Heno>/Phox2b<+> PMID:22922260; Phox2b<tm2.1Heno>/Phox2b<+> PMID:22922260
- Srrm4 (serine/arginine repetitive matrix 4): Srrm4<tm1b(EUCOMM)Wtsi>/Srrm4<tm1b(EUCOMM)Wtsi> PMID:25838543
- Lmx1b (LIM homeobox transcription factor 1 beta): Lmx1b<tm1Rjo>/Lmx1b<tm1Rjo> PMID:21752929
- Pqbp1 (polyglutamine binding protein 1): Pqbp1<em1Jhhan>/Pqbp1<em1Jhhan> PMID:39037895; Pqbp1<em1Jhhan>/Y PMID:39037895
- Zfp521 (zinc finger protein 521): Zfp521<tm1Nohk>/Zfp521<tm1Nohk> PMID:24676388
- Ptf1a (pancreas specific transcription factor, 1a): Ptf1a<tm2Macd>/Ptf1a<tm2Macd> PMID:18198335
- Rbfox3 (RNA binding protein, fox-1 homolog (C. elegans) 3): Rbfox3<tm1a(EUCOMM)Hmgu>/Rbfox3<tm1a(EUCOMM)Hmgu> PMID:27701470
- Cckar (cholecystokinin A receptor): Cckar<tm1Kpn>/Cckar<tm1Kpn> PMID:18305161
- Gas1 (growth arrest specific 1): Gas1<tm2Fan>/Gas1<tm2Fan> PMID:17504941
- Aspm (abnormal spindle microtubule assembly): Aspm<tm1(cre)Mrc>/Aspm<tm1(cre)Mrc> PMID:26581405
- Cep63 (centrosomal protein 63): Cep63<Gt(EUCE0251h11)Hmgu>/Cep63<Gt(EUCE0251h11)Hmgu> PMID:26158450
- Dll1 (delta like canonical Notch ligand 1): Dll1<tm1Gos>/Dll1<tm1Gos> PMID:20081190
- Cntf (ciliary neurotrophic factor): Cntf<tm1Vlcg>/Cntf<tm1Vlcg> PMID:18305256
- Trp53 (transformation related protein 53): Trp53<tm1Brd>/Trp53<tm8Xu> PMID:20818388
- Psen1 (presenilin 1): Psen1<tm1Shn>/Psen1<tm1Shn> PMID:9160754
- Wdfy3 (WD repeat and FYVE domain containing 3): Wdfy3<disc>/Wdfy3<disc> PMID:25198012
- Kif20b (kinesin family member 20B): Kif20b<magoo>/Kif20b<magoo> PMID:24173802
- Slk (STE20-like kinase): Slk<Gt(BC0415)Wtsi>/Slk<Gt(BC0415)Wtsi> PMID:24868594
- Npy1r (neuropeptide Y receptor Y1): Npy1r<tm1.1Wpg>/Npy1r<tm1.1Wpg> PMID:18305161
- Neil3 (nei like 3 (E. coli)): Neil3<tm1Bjor>/Neil3<tm1Bjor> PMID:22065741
- Wdr62 (WD repeat domain 62): Wdr62<Gt(AF0003)Wtsi>/Wdr62<Gt(AF0003)Wtsi> PMID:24875059; Wdr62<tm1.1Jfch>/Wdr62<tm1.1Jfch> PMID:31197141
- Elp2 (elongator acetyltransferase complex subunit 2): Elp2<em2Bjw>/Elp2<em2Bjw> PMID:33976153
- Katnb1 (katanin p80 (WD40-containing) subunit B 1): Katnb1<tm1a(EUCOMM)Hmgu>/Katnb1<tm1a(EUCOMM)Hmgu> PMID:25521379
- Erbb2 (erb-b2 receptor tyrosine kinase 2): Erbb2<tm1Cbm>/Erbb2<tm1Cbm> PMID:9637684
- Vit (vitrin): Vit<tm1Koth>/Vit<tm1Koth> PMID:25331329
- Dmrta2 (doublesex and mab-3 related transcription factor like family A2): Dmrta2<tm1.2Fuma>/Dmrta2<tm1.2Fuma> PMID:23056351
- Dagla (diacylglycerol lipase, alpha): Dagla<tm1Pado>/Dagla<tm1Pado> PMID:20147530
- Csmd3 (CUB and Sushi multiple domains 3): Csmd3<em1Yawa>/Csmd3<em1Yawa> PMID:35245678
- Ptbp2 (polypyrimidine tract binding protein 2): Ptbp2<tm1.1Rbd>/Ptbp2<tm1.1Rbd> PMID:22802532; Ptbp2<Gt(NPX210)Byg>/Ptbp2<Gt(NPX210)Byg> PMID:22802532
- Neurog2 (neurogenin 2): Neurog2<tm4Fgu>/Neurog2<tm4Fgu> PMID:18448566
- Cep55 (centrosomal protein 55): Cep55<tm1a(EUCOMM)Hmgu>/Cep55<tm1a(EUCOMM)Hmgu> PMID:32269212
- Chmp1a (charged multivesicular body protein 1A): Chmp1a<Gt(XC472)Byg>/Chmp1a<Gt(XC472)Byg> PMID:30044992
- Npy2r (neuropeptide Y receptor Y2): Npy2r<tm1.1Hhz>/Npy2r<tm1.1Hhz> PMID:18305161
- Jag1 (jagged 1): Jag1<Ndr>/Jag1<Ndr> PMID:20081190
- Nes (nestin): Nes<tm1Dopa>/Nes<tm1Dopa> PMID:20963821
- Fst (follistatin): Fst<tm1Zuk>/Fst<tm1Zuk> PMID:12546816

Further genes annotated to more specific terms (2):
Nkx2-9 Smo

Phenotype: decreased neuronal precursor cell number
reduced number of the neuroblast embryonic cells that develop into nerve cells or neurons
Identifier: MP:0004981
Synonyms: decreased NPC number; reduced NPC number; reduced number of neuronal precursor cells
Parent terms: is a abnormal neuronal precursor cell number
Child terms with annotated genes: absent neuronal precursor cells (2)
